Organism: Schizosaccharomyces pombe
Source: PomBase single-locus phenotype annotations

Genes whose perturbation gives this phenotype (1):
- atg22 (vacuolar amino acid transmembrane transporter Atg22): atg22delta (deletion, Substance quantification) PMID:21307582

Further genes annotated to more specific terms (1):
vma1

Phenotype: normal cellular serine level
A cell phenotype observed in the vegetative growth phase of the life cycle in which the amount of L-serine measured in the cell is normal (i.e. indistinguishable from wild type).
Identifier: FYPO:0001635
Synonyms: normal cellular L-serine level; normal cellular serine level during vegetative growth; normal level of serine in cell
Parent terms: is a normal level of substance in cell during vegetative growth
Child terms with annotated genes: normal vacuolar serine level (2)
